# abnormal retinal pigmented epithelium

Organism: Xenopus laevis
Source: Xenbase phenotype annotations

Abnormality of retinal pigmented epithelium.

Genes whose perturbation gives this phenotype (1):
- cd63.L (CD63 molecule L homeolog): morpholino injection PMID:33274331

Identifier: XPO:0100607
Synonyms: abnormality of retinal pigmented epithelium
